Organism: Homo sapiens
Source: Enrichr library Rummagene signatures
Set type: gene sets mined from supplementary tables of open-access papers
Resource: https://rummagene.com/

Labelled down (19):
DUSP10 DUSP16 DUSP3 DUSP5 DUSP6 DUSP7 USP10 USP11 USP13 USP18 USP24 USP30 USP32 USP35 USP36 USP39 USP41P USP6 USPL1

Gene list: PMC7933275-41419 2021 3517 MOESM1 ESM.docx-3-Down-regulated DUBs P 0 05 hBMSC Of Osteoporosis Patients 79 94 Years Old 2
Study: PMC7933275
